Organism: Aspergillus nidulans FGSC A4
Source: Gene Ontology annotations
Aspect: molecular function
Evidence codes: IBA biological aspect of ancestor

Genes annotated directly (2):
- pdeA: enables, IBA
- pdeB: enables, IBA

GO term: 3',5'-cyclic-GMP phosphodiesterase activity
Catalysis of the reaction: 3',5'-cyclic GMP + H2O = GMP + H+.
Identifier: GO:0047555
Synonyms: 3',5' cyclic-GMP phosphodiesterase activity; cGMP phosphodiesterase activity; cGMP-specific phosphodiesterase activity; cyclic GMP phosphodiesterase activity; guanosine cyclic 3',5'-phosphate phosphodiesterase activity
Parent terms: is a 3',5'-cyclic-nucleotide phosphodiesterase activity
